Organism: Drosophila melanogaster
Source: FlyBase gene groups

Members (38):
CG11269, CG12375, CG12917, CG14062, CG14118, CG14120, CG2145, CG2972, CG32075, CG33346, CG3819, CG42360, CG6839, CG9117, Clp, Cpsf73, Dis3, EndoG, EndoU, IntS11, Ire1, ldbr, mldr, Regnase-1, RNASEK,
RNaseMRP:RNA, RNaseP:RNA, RNaseZ, Rtc1, Sid, Smg6, Swt1, Tengl1, Tengl2, Tengl3, Tengl4, Trax, zuc

Gene group: Unclassified rna endonucleases (ERNASE-U)
Identifier: FBgg0001478
Parent terms: subgroup of Rna endonucleases (ERNASE)
